Organism: Mus musculus
Source: Enrichr library Allen Brain Atlas
Set type: genes expressed above or below the brain average in a brain structure
Resource: http://www.brain-map.org/

Up-regulated or higher (301):
Abca7, Abhd3, Acrbp, Adamdec1, Adamts2, ADH1C, Adipor2, Agpat3, Aldh16a1, Aldoc, Allc, Ankrd35, Anln, Anxa4, Anxa9, Ap3s2, Apln, APOBEC3B, Apoh, Aqp2, Aqp9, Atp5pf, Atp8b1, Atpsckmt, Awat2,
Bcl10, Blmh, Bpifb1, Btn1a1, C10ORF10, C10ORF88, C12ORF65, C14ORF37, C1ORF74, C1qb, Ca13, Cabp7, Cacybp, Calcb, Capn1, Casp14, Cast, Cdca7, Cdh23, Cdk1, Cenpq, Chaf1a, Clec11a, Coq7, Corin,
Cpa1, Crebzf, Crip3, Crygn, Crygs, CSHL1, Cstb, Cyp27a1, Dbh, Dbx1, Ddt, Dmp1, Dnlz, Dnpep, Dppa4, Dtd1, E2f2, Ears2, Edaradd, Eif5a2, Elf4, Emilin2, En1, Entpd3, Eps8l1,
Ermp1, Esrrg, Esyt1, Fam124b, Fam8a1, Fbxo32, Fgd5, Fgf15, Fgfr4, Fkbp11, Fndc8, Fnta, Folr2, Foxd4, Foxl1, Frrs1, Frs3, Fstl1, Galm, Gata3, Gcsh, Gfpt2, Ggct, Gjb1, Gjd3,
Gjd4, Glp1r, Glra1, Glra4, Glrx5, Gls, Gltp, Gmps, Gnmt, Gpha2, Gpr75, Grb7, Grhpr, Gsdme, Gsta3, Gstm1, Hddc2, Hmmr, Hoxb13, Hoxb8, Hsd17b2, Hspg2, Igsf10, Il22ra1, Il4ra,
Ildr1, Impg1, Insl6, Irx1, Irx2, Itgb5, Kank4, Kcnj14, Kcnk18, Kcnq4, Kctd9, Kdm2b, Kif12, Kif15, Klhl15, Klk10, Krt16, Lctl, Ldlrap1, Lhx5, Lias, Lrrc27, Lrrc49, Lrrc69, Lyzl4,
Mab21l1, Marchf2, Masp2, Mfsd6l, Minar1, Mlana, Mpzl2, Mrap2, Pip, Msto1, Mtap, Mto1, Mtrr, Myl12b, Myo1c, Myom3, Ncoa4, Nek5, Neurod4, Nlrx1, Myc, Nr1h4, Nr2f6, Nsun4, Nup42,
Ocm, Odf4, Oprd1, Optn, Or4b1, Or4q3, Orai1, P2rx5, P2rx6, Panx2, Pard3b, Pcdhac1, Pcdhga2, Pdgfrl, Pdlim2, Peli3, Pex14, Pfkfb2, Pgghg, Pglyrp2, Pgm3, Pilrb1, Pirb, Pkmyt1, Pla2g4a,
Pld1, Plek2, Pon3, Ppcs, Ppl, Ppp2r2b, Prr5, Prr5l, Prss56, Psmd5, Ptger2, Ptger4, Pmp22, Rab30, Rassf6, Rbmx2, Reg3a, Rel, Renbp, Rhbdd3, Rassf4, Rnaseh2a, Rnf115, Rorc, Rpgrip1l,
Rtn2, Ryk, S100b, S1pr3, Samd11, Sarm1, Sec24a, Sectm1b, Serpina11, Spp1, Sgpp2, Shcbp1, Siah3, Sipa1l2, Sla2, Slbp, Slc10a4, Slc16a12, Slc17a2, Slc17a8, Slc18a3, Slc36a4, Slc38a4, Slc39a14, Slc45a3,
Slc4a2, Slc6a2, Slc6a4, Slc6a9, Sox5, Spsb2, Sptlc3, Steap4, Stk24, Stk32a, Sv2c, Sytl4, TAS2R41, TAS2R7, Tbc1d4, Tff3, Tfpi2, Tgfb1i1, Tgif1, Thrsp, Tll1, Tm7sf2, Tmcc2, Tmem125, Tmem17,
Tmem190, Tmem63a, Tmprss12, Tnfrsf1a, Tnni3, Tonsl, TPD52L3, Tph2, Trim36, Tsfm, Ttbk2, Ttc9c, Ttf2, Tubb4a, Tyrp1, Ublcp1, Ufc1, Upf2, Upp2, Usp39, Usp42, Vipr2, Wee2, Yars1, Zcwpw1,
ZNF384

Down-regulated or lower (300):
Abhd12b, Acvr1b, Adgrl3, Agap2, Ajap1, Alpk1, Ankrd39, Anks1b, Arhgap27, Arhgef17, Arhgef7, Arl4a, Arsb, Arx, Astn1, Atp2b1, Atxn1, Auts2, Bag4, Bsx, C15ORF41, C1ORF95, C1qa, C1qc, C1qtnf4,
C2cd2l, C4ORF29, C9ORF142, Ca11, Ca4, Cacna1d, Cacna1g, Cacna1h, Cacnb1, Cacnb3, Calb1, Camk2a, Camk2b, Capn10, Casd1, Casp3, Ccdc57, Ccnc, Ccnd1, Cd200r1l, Cdk13, Cdk5r1, Cdkl5, Cebpa, Celf2,
Celf3, Chac1, Chrm1, Clip2, Clk4, Clu, Cnbp, Cnot3, Cnot8, Col25a1, Col4a1, Cpsf6, Cpsf7, Crhr2, Crocc, Cryzl1, Ctnnb1, Cul4b, Cux2, Cxadr, Cxcl14, Cyp46a1, Dbn1, Dcaf12l2, Ddost,
Ddx17, Dgcr8, Dlg2, Dlg4, Drp2, Dscam, Dscaml1, Dtx3, Dusp6, Dusp9, E2f3, E2f5, Egr3, Eid2b, Eif2ak4, Elmo2, Epha4, Erc2, Ets2, Exd2, Fads2, Fbxl16, Fbxl3, Fbxo22, FCGR1A,
Fgf14, Fkbp5, Fras1, Frs2, Fxn, Fzd3, Gabra4, Gabrg3, Galnt14, Gapdh, Gas7, Gdf1, Glg1, Glipr1l2, Gnai1, Gnb4, Gorasp1, Gpr146, Gpr83, Gria1, Gria2, Grik5, Grk3, Grm7, H2ac15,
H2ac4, Hcfc1, Hdac2, Hectd4, Hes5, HIST1H2BO, Hmgn1, Hrh3, Huwe1, Ifi204, Ift57, Igfbpl1, Igsf8, Il10rb, Itm2c, Iyd, Jph4, Kalrn, Kcnip2, Kcnj4, Kcnj9, Kctd16, KIAA1107, Kif24, Klf5,
Kynu, Lama4, Ldb1, Ldha, Leng8, Lhfpl2, Lhx9, Limd2, Lratd1, Luc7l2, Luc7l3, Malt1, Mansc1, Map2k1, Mark3, Mef2c, METTL2A, Mical2, Mmp16, Morf4l2, Mpp2, Mpzl1, Mras, Mms19, Mtch1,
Ncf2, Ncoa5, Necab1, Net1, Neurl4, Nlgn2, Nol4, Nos3, Npas2, Npy1r, Nqo1, Nr1i2, Nwd1, Optc, Osbpl8, P4ha1, Pcdh20, Pcdh8, Pcdha10, Pcdha4, Pcdha5, Pcdhga10, Pcdhga12, Pcdhga8, Pcdhga9,
Pcdhgb4, Pcgf2, Pcmtd2, Pcsk2, Pdzd11, Pdzrn4, Phc1, Phf3, Phka1, Pim1, Pitpnm2, Plxnb2, Polq, Pou5f2, Ppic, Prkcg, Psmd8, Ptpn2, Pum2, Qpctl, Qrich1, Qsox2, Rab14, Rab5b, Rapgefl1,
Rasal1, Rbm14, Rc3h1, Rims2, Cck, Ripor2, Rnf114, Rnf186, Rnf215, Rpn2, Rsph6a, Safb, Sbf2, Serp2, Sez6l, Sfpq, Shank3, Shisa7, Sirpa, Slc2a13, Slc30a2, Slc35a4, Slc37a1, Slf2, Smpd3,
Snrnp40, Sox12, Sox4, Sp4, Spock3, Sprn, Srek1, Srrm4, Srsf2, St8sia2, Sumo2, Susd4, Syngap1, Synpr, Syt10, Syt16, Tac2, Tfr2, Tiam1, Tmem38a, Tmem64, Tnfaip6, Tnik, Tnrc6c, Tob1,
Top2b, Trio, Trpc4, Trps1, Ttpal, Tub, Txlnb, Txn2, Ubtf, Unc5d, Unk, Urm1, Usp12, Usp27x, Wif1, Zbtb7b, Zer1, Zfand3, Zfp207, Zfp445, Zfp512b, Zfp827, ZNF25, ZNF3, ZNF729

Gene list: Pons
